Organism: Homo sapiens
Source: Harmonizome dataset GO Cellular Component Annotations 2015
Set type: cellular component

Genes (25):
DNAH6, SNX4, DYNLL1, DYNC1LI2, TOPORS, DCTN4, DNAH8, DYNC1LI1, DNAH5, DNAH1, DYNC1I2, DYNC1H1, DYNLRB1, TPR, DYNLRB2, DYNLT1, DNALI1, DYNLT3, DNAH7, DNAH3, DNAI2, DYNC2LI1, ODAD1, DYNC1I1, DNAH2

Set: cytoplasmic dynein complex
Any dynein complex that catalyzes movement along a cytoplasmic microtubule; cytoplasmic dynein complexes participates in many transport activities in eukaryotes, such as mRNA localization, intermediate filament transport, nuclear envelope breakdown, apoptosis, transport of centrosomal proteins, mitotic spindle assembly, virus transport, kinetochore functions, and movement of signaling and spindle checkpoint proteins. Subunits associated with the dynein heavy chain mediate association between dynein heavy chain and cargoes,and may include light chains and light intermediate chains. (Gene Ontology, GO_0005868)
Link: http://amigo.geneontology.org/amigo/term/GO:0005868
